Organism: Homo sapiens
Source: Enrichr
Each entry lists genes read from a pathway figure of a published paper.

CXCL10, ACE2, IL33, IL10, CCS, IRF3 (PMC7547615 F1)
CR1, C4B, FCN3, MASP1, MASP2, C4A, C3 (PMC7904891 F1)
IL4R, HLX, BCL2L11, SPIB, NKX6-3, STAT3, JAK3 (PMC7868022 F3)
IL5, IL33, MYD88, TRAF6, IRAK1, IRAK4 (PMC7312033 F2)
IRF1, RAD51, STAT1, EXO1, STAT3, ATM, BRCA2, ATR (PMC5701012 F7)
RHEB, TSC2, TSC1, RICTOR, MTOR (PMC3383804 F5)
GDA, GMPR, GMPS, ASL, ADSS2, APRT (PMC7563732 F4)
LEF1, POP1, WNT1, TCF4, HIPK2, TCF3, NLK, WNT3 (PMC3193496 F2)
PSD, PC, PSD2, PGP, LPA (PMC7557389 F9)
MTAP, SMS-PS, BAD, HP, SMS, CS (PMC5610547 F5)
TES, ABI3, PKP2, ADA, PKP1, CS (PMC4377205 F4)
TLE5, CDK6, CDK4, CDK2, POLK, BAX, MDM2 (PMC7272579 F5)
ATF3, MAK, ASNS, ATG7, ATG5, ATF4 (PMC6896088 F3)
NQO1, GCLC, GSTP2, GSTP-PS, GSTP1, CYCS, SOD2 (PMC7841890 F4)
CXCR4, CD19, CD38, PREB, CD24, CD44 (PMC7468432 F1)
SMAD3, SMAD2, SMAD4, CDH2, CDH1, PTEN, NDRG2 (PMC7780046 F5)
SRC, SP1, BAX, HIF1A, JAK2 (PMC7797171 F5)
TGFB1, SMAD3, WT1, HDAC4, KEAP1, WNT1, DPP4 (PMC6582183 F2)
MYD88, MAVS, STAT1, STAT2, NLRP3, IRF9, TLR7, TLR3 (PMC6943877 F1)
TF, FTMT, TRF, TFR2, HFE, STEAP3 (PMC7990372 F2)
CD86, LCK, CD4, CD80, CD28, CTLA4 (PMC7348946 F2)
SHH, SMO, SUFU, PTCH1, GLI1 (PMC6434684 F1)
ARC, RP2, REN1, RPA2, RPA3, REN (PMC5101720 F8)
CDT1, GSK3B, CDK6, CDK4, CDK2, ATM, MTOR (PMC3037747 F2)
GSK3B, SMO, SUFU, GLI2, GLI1 (PMC6069411 F1)
BNIP3L, BNIP3, TSC2, FOXO3, ATF4 (PMC4384293 F2)
NR1I4, CA2, NACA, CAV1, CD28, TYR (PMC7063158 F1)
AR, GSK3B, CCND1, CDH1, MIF, PTEN (PMC7610307 F4)
BECN1, SLC15A1, AQP9, EP300, RPS3, SOD2 (PMC3849582 F1)
CLK2, FOXB1, ZBTB14, SIX3, EVX1 (PMC7141137 F3)
TGFB1, SMAD3, SMAD2, TGFB3, TGFB2, SMAD4 (PMC6167501 F7)
ULK1, CD36, ATG7, TREM2, ATG5 (PMC8036323 F5)
NR1I4, CA2, MAK, KRAS, GRB2, HBEGF, EGFR, RAF1 (PMC7279331 F2)
ATF2, MTA1, MMP1, STAT3, MMP9, MMP1A, CD44 (PMC6691526 F2)
SFRP2, BCL9, GSK3B, APC, LRP6, LRP5, MTOR (PMC5024694 F1)
LEF1, APC, WNT3A, WNT5A, LRP6, LRP5 (PMC5810219 F5)
GRK2, ADAM17, PRNP, IFNG, TNF, MAFK, ADA, JAK2 (PMC7028706 F9)
MYD88, TBK1, TRAF6, IRF3, TIRAP, TRAF3, TLR4 (PMC7934812 F1)
GSK3B, STAT3, DRD1, DRD2, CRYAB (PMC7746424 F2)
BCL9, GSK3B, APC, WIF1, CDH1, MYC, LRP6, LRP5 (PMC3365812 F1)

Collection: PFOCR Pathways 2023
